GO term: 90S preribosome
Species: Macaca mulatta
Database: Gene Ontology annotations
Description: A large ribonucleoprotein complex considered to be the earliest preribosomal complex. In S. cerevisiae, it has a size of 90S and consists of the 35S pre-rRNA, early-associating ribosomal proteins most of which are part of the small ribosomal subunit, the U3 snoRNA and associated proteins.
Identifier: GO:0030686
Parent terms: is a preribosome
Child terms with annotated genes: Noc1p-Noc2p complex (2); Noc4p-Nop14p complex (2); Pwp2p-containing subcomplex of 90S preribosome (5); UTP-C complex (2); Mpp10 complex (3); PeBoW complex (3)
Aspect: cellular component
Evidence codes: IBA biological aspect of ancestor; IEA electronic annotation

Genes annotated directly (2):
- SLX9 (SLX9 ribosome biogenesis factor): part of, IEA
- UTP4 (UTP4 small subunit processome component): part of, IEA

Genes annotated directly: part of, IBA (8):
- F6SX23
- UTP20 (UTP20 small subunit processome component)
- SRFBP1 (serum response factor binding protein 1)
- NOP9 (NOP9 nucleolar protein)
- KRI1 (KRI1 homolog)
- TSR1 (TSR1 ribosome maturation factor)
- RRP36 (ribosomal RNA processing 36)
- TBL3 (transducin beta like 3)

Further genes annotated to more specific terms (17):
BOP1, CASP8, IMP3, IMP4, MPHOSPH10, NOC2L, NOC4L, NOL6, NOP14, PES1, PWP2, RRP7A, UTP18, UTP6, WDR12, WDR3, WDR36
